Relations of Homo sapiens MIR26B in curated interaction databases, through Pathway Commons

MIR26B interacts with RIGI (BioGRID) [PMID 32513696].